Organism: Caenorhabditis elegans
Source: WormEnrichr library GO Biological Process GeneRIF
Set type: genes linked to the term through PubMed papers that mention both

Genes (23):
- aptf-4 (Transcription factor aptf-4)
- par-2 (RING-type domain-containing protein)
- egl-5 (Homeobox protein egl-5)
- mab-5 (Homeobox protein mab-5)
- tbx-2 (T-box protein 2)
- egl-20 (Protein Wnt)
- ani-1 (Anillin-like protein 1)
- ces-1 (C2H2-type domain-containing protein)
- unc-85 (putative histone chaperone asf-1)
- grp-1 (GTP exchange factor for ARFs 1)
- lin-32 (Protein lin-32)
- hlh-14 (Helix-loop-helix protein 14)
- cnt-2 (Arf-GAP with ANK repeat and PH domain-containing protein cnt-2)
- nmy-2 (Myosin-11)
- ham-1 (Stork-head box protein ham-1)
- mom-5 (Protein mom-5)
- aptf-2 (Transcription factor aptf-2)
- dsh-2 (DiSHevelled related)
- par-4 (Serine/threonine-protein kinase par-4)
- cwn-1 (Protein Wnt-1)
- toe-2 (Target of ERK kinase mpk-1)
- mig-15 (Serine/threonine-protein kinase mig-15)
- pig-1 (Maternal embryonic leucine zipper kinase)

Gene list: neuroblast division (GO:0055057)
